nucleosomal DNA binding
Homo sapiens, Harmonizome dataset GO Molecular Function Annotations 2023

Interacting selectively and non-covalently with the DNA portion of a nucleosome. (Gene Ontology, GO_0031492)

Link: http://amigo.geneontology.org/amigo/term/GO:0031492
Set type: molecular function
Association: gene-molecular function associations from curated gene annotations
Measurement: association by literature curation

Genes (35):
- H1-9P (H1.9 linker histone, pseudogene)
- HDAC2 (histone deacetylase 2)
- H1-1 (H1.1 linker histone, cluster member)
- SMARCC2 (SWI/SNF related BAF chromatin remodeling complex subunit C2)
- SMARCD2 (SWI/SNF related BAF chromatin remodeling complex subunit D2)
- H1-8 (H1.8 linker histone)
- HNRNPC (heterogeneous nuclear ribonucleoprotein C)
- HDAC1 (histone deacetylase 1)
- MTA2 (metastasis associated 1 family member 2)
- H2AZ1 (H2A.Z variant histone 1)
- SMARCE1 (SWI/SNF related BAF chromatin remodeling complex subunit E1)
- SMARCB1 (SWI/SNF related BAF chromatin remodeling complex subunit B1)
- H1-0 (H1.0 linker histone)
- GATAD2B (GATA zinc finger domain containing 2B)
- RCC1 (regulator of chromosome condensation 1)
- RBBP4 (RB binding protein 4, chromatin remodeling factor)
- ACTL6A (actin like 6A)
- H1-4 (H1.4 linker histone, cluster member)
- HMGA2 (high mobility group AT-hook 2)
- H3Y1 (H3.Y histone 1)
- H1-5 (H1.5 linker histone, cluster member)
- H1-3 (H1.3 linker histone, cluster member)
- CHD4 (chromodomain helicase DNA binding protein 4)
- MBD3 (methyl-CpG binding domain protein 3)
- SMARCC1 (SWI/SNF related BAF chromatin remodeling complex subunit C1)
- MACROH2A1 (macroH2A.1 histone)
- H3-5 (H3.5 histone)
- H1-7 (H1.7 linker histone)
- H1-6 (H1.6 linker histone, cluster member)
- H1-2 (H1.2 linker histone, cluster member)
- ACTB (actin beta)
- H1-10 (H1.10 linker histone)
- SMARCA4 (SWI/SNF related BAF chromatin remodeling complex subunit ATPase 4)
- MBD2 (methyl-CpG binding domain protein 2)
- H3-3A (H3.3 histone A)
